Set: GOBP_PROTEIN_GERANYLGERANYLATION
Species: Mus musculus
Database: MSigDB 2026.2.Mm, GO biological process
Description: protein geranylgeranylation
Exact source: GO:0018344

Members (7):
Chm Chml Fnta Musk Pggt1b Rabggta Rabggtb
